Organism: Canis lupus familiaris
Source: Gene Ontology annotations
Aspect: biological process
Evidence codes: IEA electronic annotation

Genes annotated directly (1):
- TBX20 (T-box transcription factor 20): involved in, IEA

Further genes annotated to more specific terms (6):
- ADAMTS19 (ADAM metallopeptidase with thrombospondin type 1 motif 19)
- BMPR1A (bone morphogenetic protein receptor type 1A)
- BMPR2 (bone morphogenetic protein receptor type 2)
- HEY2 (hes related family bHLH transcription factor with YRPW motif 2)
- TGFBR2 (transforming growth factor beta receptor 2)
- ZFPM1 (zinc finger protein, FOG family member 1)

GO term: tricuspid valve development
The progression of the tricuspid valve over time, from its formation to the mature structure.
Identifier: GO:0003175
Parent terms: is a atrioventricular valve development
Child terms with annotated genes: tricuspid valve morphogenesis (6)
